respiratory chain complex III
Saccharomyces cerevisiae S288C, Gene Ontology annotations

A protein complex that transfers electrons from ubiquinol to cytochrome c and translocates two protons across a membrane. The complex contains a core structure of three catalytic subunits: cytochrome b, the Rieske iron sulfur protein (ISP), and cytochrome c1, which are arranged in an integral membrane-bound dimeric complex; additional subunits are present, and vary among different species.

Identifier: GO:0045275
Synonyms: complex III; cytochrome bc(1) complex; cytochrome bc1 complex; ubiquinol-cytochrome c oxidoreductase complex; ubiquinol-cytochrome-c reductase complex
Parent terms: is a cytochrome complex; is a respiratory chain complex; is a transmembrane transporter complex; is a oxidoreductase complex
Aspect: cellular component
Evidence codes: IBA biological aspect of ancestor; IDA direct assay; IEA electronic annotation; IMP mutant phenotype; IPI physical interaction

Genes annotated directly (10):
- COB (cytochrome b): part of, IDA PMID:10873857; IPI PMID:11880631; IDA PMID:391561; IDA PMID:8031140; 2 more
- CYT1 (ubiquinol--cytochrome-c reductase catalytic subunit CYT1): part of, IDA PMID:10873857; IPI PMID:11880631
- RIP1 (ubiquinol--cytochrome-c reductase catalytic subunit RIP1): part of, IDA PMID:10873857; IPI PMID:11880631; IMP PMID:3036836; IBA
- QCR9 (ubiquinol--cytochrome-c reductase subunit 9): part of, IDA PMID:10873857; IPI PMID:11880631; IEA; IBA
- QCR10 (ubiquinol--cytochrome-c reductase subunit 10): part of, IPI PMID:11880631; IDA PMID:8175712; IBA
- QCR6 (ubiquinol--cytochrome-c reductase subunit 6): part of, IDA PMID:10873857; IPI PMID:11880631; IBA
- QCR2 (ubiquinol--cytochrome-c reductase subunit 2): part of, IDA PMID:10873857; IPI PMID:11880631; IBA
- COR1 (ubiquinol--cytochrome-c reductase subunit COR1): part of, IDA PMID:10873857; IPI PMID:11880631; IDA PMID:3023384
- QCR8 (ubiquinol--cytochrome-c reductase subunit 8): part of, IDA PMID:10873857; IPI PMID:11880631; IEA; IBA
- QCR7 (ubiquinol--cytochrome-c reductase subunit 7): part of, IDA PMID:10873857; IPI PMID:11880631; IEA; IBA
